Basophil/Mast 2 CL0000766
Homo sapiens, Enrichr library Azimuth Cell Types 2021

Set type: marker genes of a cell type
Resource: https://azimuth.hubmapconsortium.org/

Genes (10):
AREG BIRC3 CD69 GATA2 GPR65 ICAM1 KDM6B SRGN TNFRSF9 TPSAB1
